Organism: Homo sapiens
Source: Enrichr library Rare Diseases GeneRIF Gene Lists
Set type: genes associated with a disease
Resource: https://www.ncbi.nlm.nih.gov/gene/about-generif

Genes (38):
- MAP2 (microtubule associated protein 2)
- IGF2 (insulin like growth factor 2)
- CTNNB1 (catenin beta 1)
- VEGFA (vascular endothelial growth factor A)
- GRIA2 (glutamate ionotropic receptor AMPA type subunit 2)
- FGF23 (fibroblast growth factor 23)
- HEY1 (hes related family bHLH transcription factor with YRPW motif 1)
- KDR (kinase insert domain receptor)
- TFE3 (transcription factor binding to IGHM enhancer 3)
- MTOR (mechanistic target of rapamycin kinase)
- GJB2 (gap junction protein beta 2)
- IDH1 (isocitrate dehydrogenase (NADP(+)) 1)
- AKT1 (AKT serine/threonine kinase 1)
- MGMT (O-6-methylguanine-DNA methyltransferase)
- MUC4 (mucin 4, cell surface associated)
- STAT6 (signal transducer and activator of transcription 6)
- BCAS3 (BCAS3 microtubule associated cell migration factor)
- TERT (telomerase reverse transcriptase)
- CDH1 (cadherin 1)
- NCOA2 (nuclear receptor coactivator 2)
- DMP1 (dentin matrix acidic phosphoprotein 1)
- CTAG1B (cancer/testis antigen 1B)
- SMARCB1 (SWI/SNF related BAF chromatin remodeling complex subunit B1)
- DDIT3 (DNA damage inducible transcript 3)
- ROCK1 (Rho associated coiled-coil containing protein kinase 1)
- CD274 (CD274 molecule)
- NTRK1 (neurotrophic receptor tyrosine kinase 1)
- NAB2 (NGFI-A binding protein 2)
- ROCK2 (Rho associated coiled-coil containing protein kinase 2)
- APC (APC regulator of Wnt signaling pathway)
- SNAI2 (snail family transcriptional repressor 2)
- PTTG1 (PTTG1 regulator of sister chromatid separation, securin)
- TWIST1 (twist family bHLH transcription factor 1)
- CCNB3 (cyclin B3)
- RGS5 (regulator of G protein signaling 5)
- GJA1 (gap junction protein alpha 1)
- PDGFRB (platelet derived growth factor receptor beta)
- TLE1 (TLE family member 1, transcriptional corepressor)

Gene set: Hemangiopericytoma
